Kinase: NLK (nemo like kinase)
Species: Homo sapiens
Database: PTMsigDB
Category: kinase substrate sites from in vitro kinase-to-phosphosite screens

Substrates and sites (110):
- NUP107 (nucleoporin 107): S11
- PAXIP1 (PAX interacting protein 1): S235
- PDIA3 (protein disulfide isomerase family A member 3): T72
- KPNA2 (karyopherin subunit alpha 2): S62
- TBCC (tubulin folding cofactor C): S330
- SNX5 (sorting nexin 5): S60
- PGAM1 (phosphoglycerate mutase 1): T96
- TST (thiosulfate sulfurtransferase): S38
- MTA2 (metastasis associated 1 family member 2): T438
- PAFAH1B3 (platelet activating factor acetylhydrolase 1b catalytic subunit 3): T12
- GYS1 (glycogen synthase 1): S663; T657
- CAPZB (capping actin protein of muscle Z-line subunit beta): S207
- HNRNPF (heterogeneous nuclear ribonucleoprotein F): S104
- TBC1D15 (TBC1 domain family member 15): T672
- HNRNPD (heterogeneous nuclear ribonucleoprotein D): S190
- SEC31A (SEC31 homolog A, COPII component): S188
- COPB2 (coat protein complex I subunit beta 2): T799
- ANXA5 (annexin A5): S37; T111
- GATAD2B (GATA zinc finger domain containing 2B): S135; T120
- SLX9 (SLX9 ribosome biogenesis factor): S188
- HNRNPK (heterogeneous nuclear ribonucleoprotein K): S260
- LARP1 (La ribonucleoprotein 1, translational regulator): T692
- ZC3HC1 (zinc finger C3HC-type containing 1): S344
- MOCOS (molybdenum cofactor sulfurase): S530
- RANBP2 (RAN binding protein 2): T1144
- RPL11 (ribosomal protein L11): T43; T46
- UBAP2L (ubiquitin associated protein 2 like): S463
- GAPVD1 (GTPase activating protein and VPS9 domains 1): S1019
- PSMA4 (proteasome 20S subunit alpha 4): S13
- ESYT1 (extended synaptotagmin 1): S1034
- RANBP10 (RAN binding protein 10): S313
- FLNA (filamin A): S1459
- PSMC5 (proteasome 26S subunit, ATPase 5): T101
- RPS6KA3 (ribosomal protein S6 kinase A3): S715
- RPS3 (ribosomal protein S3): T242
- PSMA5 (proteasome 20S subunit alpha 5): S16
- VARS1 (valyl-tRNA synthetase 1): S301
- SF3B1 (splicing factor 3b subunit 1): S229; T223
- AHNAK (AHNAK nucleoprotein): S41
- PFKM (phosphofructokinase, muscle): S636
- TOM1L1 (target of myb1 like 1 membrane trafficking protein): S321
- KLHDC4 (kelch domain containing 4): S62
- ENO1 (enolase 1): S263
- TFG (trafficking from ER to golgi regulator): S197
- RPL12 (ribosomal protein L12): S165
- SHTN1 (shootin 1): S534
- ADAR (adenosine deaminase RNA specific): T513
- G3BP1 (G3BP stress granule assembly factor 1): S231
- TOM1 (target of myb1 membrane trafficking protein): S417; S428
- MTUS1 (microtubule associated scaffold protein 1): S1210; S1214
- TRIM25 (tripartite motif containing 25): S100
- SQSTM1 (sequestosome 1): S272; T269
- AFAP1 (actin filament associated protein 1): S668
- BLVRB (biliverdin reductase B): S82
- NSFL1C (NSFL1 cofactor): S272
- GIT1 (GIT ArfGAP 1): S362
- VCP (valosin containing protein): S3
- ACLY (ATP citrate lyase): S481
- TERF2IP (TERF2 interacting protein): S203
- GTPBP1 (GTP binding protein 1): S25
- UBR4 (ubiquitin protein ligase E3 component n-recognin 4): S619; S178; S181
- BAIAP2L1 (BAR/IMD domain containing adaptor protein 2 like 1): S261
- NQO1 (NAD(P)H quinone dehydrogenase 1): S82
- HSPBP1 (HSPA (Hsp70) binding protein 1): S251
- RRM1 (ribonucleotide reductase catalytic subunit M1): S559
- NHERF1 (NHERF family PDZ scaffold protein 1): S280
- CKB (creatine kinase B): S128; T35
- ATIC (5-aminoimidazole-4-carboxamide ribonucleotide formyltransferase/IMP cyclohydrolase): T214
- WNK1 (WNK lysine deficient protein kinase 1): S1014
- TRIP10 (thyroid hormone receptor interactor 10): T302
- RUVBL2 (RuvB like AAA ATPase 2): T3
- PSMD12 (proteasome 26S subunit, non-ATPase 12): S312; S315
- RACK1 (receptor for activated C kinase 1): S114
- USP8 (ubiquitin specific peptidase 8): S392; S400
- CPS1 (carbamoyl-phosphate synthase 1): T1022
- ANAPC1 (anaphase promoting complex subunit 1): S355; S362
- ACTRT3 (actin related protein T3): S14
- IMPDH2 (inosine monophosphate dehydrogenase 2): S122; S505
- RAVER1 (ribonucleoprotein, PTB binding 1): S14
- SFN (stratifin): S216
- COPA (coat protein complex I subunit alpha): S173
- ATXN2L (ataxin 2 like): S111
- SRRT (serrate, RNA effector molecule): S456
- USP19 (ubiquitin specific peptidase 19): S215
- PTPN2 (protein tyrosine phosphatase non-receptor type 2): S298; S304
- ANXA1 (annexin A1): S170
- PYCR1 (pyrroline-5-carboxylate reductase 1): S294; S301
- CBR1 (carbonyl reductase 1): S56
- CAMSAP2 (calmodulin regulated spectrin associated protein family member 2): S1292
- EIF3D (eukaryotic translation initiation factor 3 subunit D): S259
- CAT (catalase): S515; T511
- GATAD2A (GATA zinc finger domain containing 2A): S114
- ACTN4 (actinin alpha 4): T615
- FARP1 (FERM, ARH/RhoGEF and pleckstrin domain protein 1): S510; S514
- CLTC (clathrin heavy chain): S886
- AKR1A1 (aldo-keto reductase family 1 member A1): S211
- PCBP1 (poly(rC) binding protein 1): S190
- ABRAXAS2 (abraxas 2, BRISC complex subunit): S280
- EIF3E (eukaryotic translation initiation factor 3 subunit E): S442
- SRPRB (SRP receptor subunit beta): S257
- NUP98 (nucleoporin 98 and 96 precursor): S612
- NDRG3 (NDRG family member 3): S252; S272
- NUDT9 (nudix hydrolase 9): S71
- Q9H3K6: T76
- PPA1 (inorganic pyrophosphatase 1): S250; T245
- DAB2 (DAB adaptor protein 2): S373
- NLK (nemo like kinase): T298
- OGFR (opioid growth factor receptor): S378
- COLGALT1 (collagen beta(1-O)galactosyltransferase 1): S616
- PPID (peptidylprolyl isomerase D): S5
